Organism: Homo sapiens
Source: DSigDB
Evidence: approved drug, PubChem bioassay activity

Targets (1):
- PDXK (pyridoxal kinase): Km 9.9 uM

Compound: pyridoxine
